GO term: positive regulation of protein localization to cell surface
Species: Canis lupus familiaris
Database: Gene Ontology annotations
Description: Any process that activates or increases the frequency, rate or extent of protein localization to the cell surface.
Identifier: GO:2000010
Synonyms: positive regulation of protein localisation at cell surface; positive regulation of protein localization at cell surface
Parent terms: is a positive regulation of protein localization; is a regulation of protein localization to cell surface
Regulates: positively regulates protein localization to cell surface
Aspect: biological process
Evidence codes: IBA biological aspect of ancestor; IEA electronic annotation

Genes annotated directly (4):
- CACHD1 (cache domain containing 1): involved in, IEA
- STX4 (syntaxin 4): involved in, IEA
- TMEM35A (transmembrane protein 35A): involved in, IBA; IEA
- TNF (tumor necrosis factor): involved in, IEA
